Organism: Mus musculus
Source: miEAA, miRTarBase mature

microRNAs (5):
- mmu-miR-1192
- mmu-miR-19a-3p
- mmu-miR-19b-3p
- mmu-miR-425-5p
- mmu-miR-495-3p

microRNA set: Slc35f1
